Organism: Homo sapiens
Source: Enrichr library DisGeNET
Set type: genes associated with a disease
Resource: https://www.disgenet.org

Genes (38):
- KIAA1549 (KIAA1549)
- KRAS (KRas proto-oncogene, GTPase)
- ESR2 (estrogen receptor 2)
- NDRG1 (N-myc downstream regulated 1)
- NOTCH2 (notch receptor 2)
- NF1 (neurofibromin 1)
- NOTCH1 (notch receptor 1)
- HIF1A (hypoxia inducible factor 1 subunit alpha)
- CDK1 (cyclin dependent kinase 1)
- AR (androgen receptor)
- LATS1 (large tumor suppressor kinase 1)
- PTPN11 (protein tyrosine phosphatase non-receptor type 11)
- MMP9 (matrix metallopeptidase 9)
- HGF (hepatocyte growth factor)
- HEY2 (hes related family bHLH transcription factor with YRPW motif 2)
- TSC1 (TSC complex subunit 1)
- MMP3 (matrix metallopeptidase 3)
- ACVR1 (activin A receptor type 1)
- MET (MET proto-oncogene, receptor tyrosine kinase)
- SLC12A3 (solute carrier family 12 member 3)
- DCX (doublecortin)
- MTOR (mechanistic target of rapamycin kinase)
- LATS2 (large tumor suppressor kinase 2)
- TSC2 (TSC complex subunit 2)
- TESC (tescalcin)
- MYC (MYC proto-oncogene, bHLH transcription factor)
- HEY1 (hes related family bHLH transcription factor with YRPW motif 1)
- NCOA3 (nuclear receptor coactivator 3)
- DPYSL3 (dihydropyrimidinase like 3)
- NTRK2 (neurotrophic receptor tyrosine kinase 2)
- ESR1 (estrogen receptor 1)
- VEGFA (vascular endothelial growth factor A)
- ANXA6 (annexin A6)
- TP53 (tumor protein p53)
- DLL3 (delta like canonical Notch ligand 3)
- FGFR1 (fibroblast growth factor receptor 1)
- UBASH3B (ubiquitin associated and SH3 domain containing B)
- BRAF (B-Raf proto-oncogene, serine/threonine kinase)

Gene set: Subependymal Giant Cell Astrocytoma
